Organism: Homo sapiens
Source: Harmonizome dataset COMPARTMENTS Text-mining Protein Localization Evidence Scores
Set type: cellular component
Association: protein-cellular component associations from automated text-mining of biomedical literature
Measurement: association by text-mining

Genes (19):
CDC45, CASK, MCM2, MCM7, MCM10, GINS4, RECQL4, WDHD1, MCM4, DHH, CDT1, CDC6, MCM6, MCM5, MCM3, TOPBP1, CDC7, SPG7, MMUT

Set: cmg complex
A protein complex that contains the GINS complex, Cdc45p, and the heterohexameric MCM complex, and that is involved in unwinding DNA during replication. (Gene Ontology, GO_0071162)
